Set: Pulmonary Cystic Fibrosis
Species: Homo sapiens
Database: Enrichr library GeDiPNet 2023
Set type: genes associated with a disease
Resource: http://gedipnet.bicnirrh.res.in/

Genes (9):
CFTR, ENG, DCTN4, FCGR2A, TGFB1, SCNN1A, SCNN1B, TNFRSF1A, SCNN1G
